Disease: transketolase deficiency
Species: Homo sapiens
Database: GenCC gene-disease validity submissions
Identifier: MONDO:0014881

Genes (1):
- TKT (transketolase): strong (autosomal recessive, Labcorp Genetics (formerly Invitae)) PMID:27259054; moderate (autosomal recessive, PanelApp Australia) PMID:27259054; strong (autosomal recessive, G2P) PMID:27259054; supportive (autosomal recessive, Orphanet) PMID:27259054
